Organism: Homo sapiens
Source: Rat Genome Database disease ontology annotations
Evidence codes: IAGP association of genotype and phenotype; ISS sequence or structural similarity

Genes annotated directly (2):
- ATP6V1B1 (ATPase H+ transporting V1 subunit B1): ISS from MouseDO
- SLC26A4 (solute carrier family 26 member 4): IAGP from ClinVar PMID:16570074

Further genes annotated to more specific terms (8):
CEACAM16, CEACAM16-AS1, FOXI1, KCNJ10, LMNA, MYO7A, OTOG, PAX3

Disease: enlarged vestibular aqueduct
A vestibular disease that is characterized by progressive hearing loss resulting from congenital enlargement of the vestibular aqueducts.
Identifier: DOID:0050332
Synonyms: EVA; large vestibular aqueduct
Parent terms: is a vestibular disease
Child terms with annotated genes: autosomal recessive nonsyndromic deafness 4 (9)
